# Becker disease

Organism: Caenorhabditis elegans
Source: Alliance of Genome Resources disease annotations
Evidence codes: IEA electronic annotation

A myotonia congenita that is characterized by muscle stiffness and an inability of the muscle to relax after voluntary contraction and that has material basis in homozygous or compound heterozygous mutation in the gene encoding skeletal muscle chloride channel-1 (CLCN1) on chromosome 7q34.

Associated genes (3):
- clh-4 (Chloride channel protein): implicated via orthology, IEA based on CLCN1 (Hsa)
- clh-2 (Chloride channel protein): implicated via orthology, IEA based on CLCN1 (Hsa)
- clh-3 (Chloride channel protein;Chloride channel protein clh-3): implicated via orthology, IEA based on CLCN1 (Hsa)

Identifier: DOID:0081335
Synonyms: CONGENITAL MYOTONIA, AUTOSOMAL RECESSIVE FORM; Myotonia Congenita, Autosomal Recessive
Parent terms: is a autosomal recessive disease; is a myotonia congenita
